ARHGAP33
Homo sapiens, miEAA, NPInter mature

microRNAs (14):
hsa-miR-455-3p, hsa-miR-524-3p, hsa-miR-376c-3p, hsa-miR-3150a-3p, hsa-miR-34c-5p, hsa-miR-744-3p, hsa-miR-490-3p, hsa-miR-3157-5p, hsa-miR-1287-5p, hsa-miR-2909, hsa-miR-193b-3p, hsa-miR-711, hsa-miR-2115-3p, hsa-miR-520d-3p
